PSKH2 (Homo sapiens): relations recorded in curated interaction databases

PSKH2 interacts with AIP (IntAct/BioGRID) [PMID 32707033]; BAG5 (IntAct/BioGRID) [PMID 32707033]; CACYBP (IntAct/BioGRID) [PMID 32707033]; CANX (IntAct/BioGRID) [PMID 32707033]; CDC37 (IntAct/BioGRID) [PMID 25036637, 26186194, 28514442, 32707033, 33961781]; CDC42 (IntAct/BioGRID) [PMID 32707033]; CDC42EP1 (IntAct/BioGRID) [PMID 32707033]; CNP (IntAct/BioGRID) [PMID 32707033]; COPA (IntAct/BioGRID) [PMID 32707033]; COPG2 (IntAct/BioGRID) [PMID 32707033]; DDX20 (IntAct/BioGRID) [PMID 32707033]; DGKE (IntAct/BioGRID) [PMID 32707033]; DNAJA3 (IntAct/BioGRID) [PMID 32707033]; DNAJC10 (IntAct/BioGRID) [PMID 32707033]; DNAJC7 (IntAct/BioGRID) [PMID 32707033]; DYNC1H1 (IntAct/BioGRID) [PMID 32707033]; DYNLT1 (IntAct/BioGRID) [PMID 32707033]; EPHB2 (IntAct/BioGRID) [PMID 32707033]; FKBP4 (IntAct/BioGRID) [PMID 32707033]; FKBP5 (IntAct/BioGRID) [PMID 26186194, 28514442, 32707033, 33961781]; GCN1 (IntAct/BioGRID) [PMID 32707033]; GLUD1 (IntAct/BioGRID) [PMID 32707033]; GTF3C1 (IntAct/BioGRID) [PMID 32707033]; HADHA (IntAct/BioGRID) [PMID 32707033]; HADHB (IntAct/BioGRID) [PMID 32707033].
PSKH2 interacts with HK1 (IntAct/BioGRID) [PMID 32707033]; HSP90AA1 (IntAct/BioGRID) [PMID 22939624, 25036637, 26186194, 32707033, 33961781]; HSP90AA4P (IntAct) [PMID 28514442, 32707033]; HSP90AA5P (IntAct/BioGRID) [PMID 26186194, 28514442, 33961781]; HSP90AB1 (IntAct/BioGRID) [PMID 22939624, 26186194, 28514442, 32707033, 33961781]; HSP90AB4P (IntAct/BioGRID) [PMID 32707033]; IQCB1 (IntAct/BioGRID) [PMID 32707033]; IQGAP3 (IntAct/BioGRID) [PMID 32707033]; LARP4B (IntAct/BioGRID) [PMID 32707033]; LPCAT1 (IntAct/BioGRID) [PMID 32707033]; MMS19 (IntAct/BioGRID) [PMID 32707033]; MRPL10 (IntAct/BioGRID) [PMID 32707033]; MRPL41 (IntAct/BioGRID) [PMID 32707033]; MTR (IntAct/BioGRID) [PMID 32707033]; MYO5A (IntAct/BioGRID) [PMID 32707033]; NDUFA4 (IntAct/BioGRID) [PMID 32707033]; NDUFA9 (IntAct/BioGRID) [PMID 32707033]; NOP53 (IntAct/BioGRID) [PMID 32707033]; NOP58 (IntAct/BioGRID) [PMID 32707033]; NUP188 (IntAct/BioGRID) [PMID 32707033]; P4HA1 (IntAct/BioGRID) [PMID 32707033]; PHKA1 (BioGRID) [PMID 26186194, 28514442, 32707033, 33961781]; POLR2E (IntAct/BioGRID) [PMID 32707033]; POLR3A (IntAct/BioGRID) [PMID 32707033]; PPP2R1B (IntAct/BioGRID) [PMID 32707033].
PSKH2 interacts with PPP5C (IntAct/BioGRID) [PMID 32707033]; PRKDC (IntAct/BioGRID) [PMID 32707033]; PSMD2 (IntAct) [PMID 25036637]; PTGES3 (IntAct/BioGRID) [PMID 32707033]; RABGGTB (IntAct/BioGRID) [PMID 26186194, 28514442, 33961781]; RBFOX2 (IntAct/BioGRID) [PMID 32707033]; RPAP3 (IntAct/BioGRID) [PMID 32707033]; SDF2 (IntAct/BioGRID) [PMID 32707033]; SPAG9 (IntAct/BioGRID) [PMID 32707033]; STUB1 (IntAct/BioGRID) [PMID 32707033]; SUGP2 (IntAct/BioGRID) [PMID 32707033]; TUBG1 (IntAct/BioGRID) [PMID 32707033]; UBR5 (IntAct/BioGRID) [PMID 32707033]; UNC119 (IntAct/BioGRID) [PMID 26186194, 28514442, 33961781]; UNC119B (IntAct/BioGRID) [PMID 26186194, 28514442, 33961781]; YTHDF1 (BioGRID) [PMID 26186194].